Organism: Homo sapiens
Source: MSigDB 2026.2.Hs, Human Phenotype Ontology

Members (6):
BICRA, CACHD1, FGFR2, GNAI3, PLCB4, SALL1

Set: HP_OVERFOLDING_OF_THE_SUPERIOR_HELICES
Overfolding of the superior helices. A condition in which the superior portion of the helix is folded over to a greater degree than normal. [https://orcid.org/0000-0002-0736-9199]
Exact source: HP:0004453
